TFAP2E (transcription factor AP-2 epsilon)
Homo sapiens, ChEA3 tissue library, urinary

Content: genes co-expressed with the factor in samples of this tissue

Co-expressed genes (300):
BNIPL, BARX2, FTLP10, FAM157A, TBX6, CLEC7A, TMPRSS11BNL, RP11-368J22.2, DAZAP1, KIF18B, TSSK3, KRT8P29, DCAF4L1, CEP19, PSMD10P2, RP11-34P1.1, RPL30P11, NUP210L, SERPINB10, SLC35G6, GPN2, HMGB1P39, MILR1, SSU72, DUSP28,
ITGB1BP2, PCDHB11, KLK10, ART3, XXBAC-BCX105G6.12, NOA1, C2orf80, HEATR9, GP1BA, EMC3-AS1, RP11-449H3.1, LY6G5B, TMOD4, RP13-198D9.4, GCNA, VIM2P, RP11-266I3.1, MYL10, RP5-859M6.1, HES2, RP11-9E13.4, TMC1, C19orf47, ANKLE2, ING5,
UBE2Q2P2, DEPDC4, NOL9, TRIM61, PLCXD1, AC006014.8, AC068044.1, AC009967.3, ZNF419, SPMIP3, VHLL, AC010287.1, SPATA21, AMD1P4, PLA2G2C, RP11-145A3.4, CATSPERD, NBR2, RPL7AP65, EPN1, AC108925.1, RP11-791G16.2, GEMIN6, FANCD2OS, GMEB1,
AOC2, PRDX3P2, CTD-2349B8.1, RP11-606M12.1, IZUMO1, KCNJ14, HSCB, SAMD4B, RP11-820K3.3, OPA3, AP006285.1, AP006285.2, NOTO, BPIFB5P, VTI1BP4, PITX1, AL353898.1, ARL5C, COX6B2, RP11-366I13.3, SCAMP4, RP11-347J14.4, KLHDC4, RP11-444E17.6, PSPN,
LY6G5C, PUS1, AC005176.2, VSNL1, RP11-333E13.4, STMND1, CRCP, FUT2BP, AC010412.1, AC022405.1, SPACA7, TRIM73, GATD1, FAM131A, RP11-597G23.1, HIF1AN, RP11-687F6.4, ANKRD54, ARMH2, AL360294.1, FGF22, VENTXP4, RP11-113A11.1, RP11-490K7.4, IAPP,
KRT4, IL40, PMCHL1, RP11-700F16.2, RP11-452G18.1, TERB2, CFAP74, GNG4, FBXO6, EIF3EP2, SLFNL1, ITGA2B, LBHD1, RPS20P22, GINS4, TSLIG1, CCDC163, RP11-229P13.2, ZNF766, AC092933.4, PNLIPP1, RPL15P4, OR1AB1P, AC012358.4, VN2R1P,
APOBEC3A, PEX26, TXLNA, PANO1, METTL2B, RP5-1136G2.1, RP11-430G17.1, RP11-58A11.2, TAS2R3, PRR27, TSPAN10, TP53AIP1, MARCHF9, MTCO1P15, TMPRSS7, XXBAC-BPG111L9.8, BTN2A3P, ZNF445, FABP12, MAP3K19, PRSS27, PROSER3, RP11-356C4.6, PDILT, AC110926.4,
BTBD10P2, ARHGAP42P4, SPRED3, FBXO43, NDUFB4P8, SPRYD4, RP11-648O15.1, MED22, AACS, COG8, DPPA2P2, AC093166.2, CHRNA5, ORAI2, AC073551.1, ZNF791, RP11-681L4.2, RSPH10B2, FLJ42102, TRAPPC5, KLHL35, MTCO3P21, AC145141.1, NEK2, SNORC,
RP1-296G17.3, NPAP1P3, TTLL10, TSSK4, NETO2, MDS2, CALHM1, AC074019.2, BRCA1, DNAJC5B, CA5A, FCAR, ARHGAP42P5, ARIH2, RP11-1348G14.1, TUBB8P2, FRMPD3, AC011043.2, AC011841.1, UMPS, POMT2, IL12RB2, DDX43P1, NPLOC4, SAMD11P1,
IDO2, PCDH11X, MSS51, RPP14, TINCR, RP11-1006G14.5, ABC7-42404400C24.1, RP11-10G12.2, GRK7, RP11-395P16.1, SETDB2, AKR1D1, EDAR, KRT15, TNFRSF9, RP11-111F16.2, RHOV, ZNF101, RP11-1016B18.1, SLC25A5P4, DNM1P38, NT5DC3, MTPAP, STKLD1, KLB,
APOF, RP11-44D5.1, INTS11, CTBP2P2, CYRIB, CYB561A3, GFI1B, GP6, GOLGA8UP, MTCO3P29, RP11-753G20.2, GPR12, NKPD1, C3orf70, CRIPTOP6, CDH18, DFFB, SNRPD1, PBOV1, TBXA2R, ZDHHC24, PLPP2, DAPK2, DBF4B, MDM4,
SUMO2P6, SLC68A1, RP11-216N14.5, UBE2L5, RP3-408N23.4, MAGEB10, SLC5A5, ASB16, CEP104, BPNT1, AC111200.2, FUT2, HSPA8P3, NIPA2P4, AC136289.1, IGHVII-30-43, ZFR2, CASP1P2, C15orf40, ARPIN, ZNF136, CCDC158, NEK9, RPS6P20, RPS18P13
